Organism: Drosophila melanogaster
Source: FlyBase gene groups

Members (4):
Dhrs4 CG31937 sni CG7322

Gene group: Carbonyl reductases (CBR)
Identifier: FBgg0002084
Parent terms: subgroup of Alcohol dehydrogenases (nadp-dependent) (AKR)
